Organism: Bos taurus
Source: Gene Ontology annotations
Aspect: biological process
Evidence codes: IBA biological aspect of ancestor

Genes annotated directly (1):
- TMEM65 (transmembrane protein 65): involved in, IBA

Further genes annotated to more specific terms (41):
- FOXH1 (forkhead box H1)
- GATA4 (GATA binding protein 4)
- ENG (endoglin)
- ADAMTS19 (ADAM metallopeptidase with thrombospondin type 1 motif 19)
- WNT5A (Wnt family member 5A)
- HEYL (hes related family bHLH transcription factor with YRPW motif like)
- CPE (carboxypeptidase E)
- HES1 (hes family bHLH transcription factor 1)
- ZFPM2 (zinc finger protein, FOG family member 2)
- NOTCH1 (notch receptor 1)
- MESP1 (mesoderm posterior bHLH transcription factor 1)
- MYL2 (myosin light chain 2)
- TGFB1 (transforming growth factor beta 1)
- TNNI3 (troponin I3, cardiac type)
- GJA5 (gap junction protein alpha 5)
- MED1 (mediator complex subunit 1)
- GATA3 (GATA binding protein 3)
- SLIT3 (slit guidance ligand 3)
- SEMA3C (semaphorin 3C)
- CITED2 (Cbp/p300 interacting transactivator with Glu/Asp rich carboxy-terminal domain 2)
- LRP2 (LDL receptor related protein 2)
- BMP10 (bone morphogenetic protein 10)
- POU4F1 (POU class 4 homeobox 1)
- BMPR2 (bone morphogenetic protein receptor type 2)
- BMP4 (bone morphogenetic protein 4)
- SMAD7 (SMAD family member 7)
- DSP (desmoplakin)
- HAND1 (heart and neural crest derivatives expressed 1)
- MEF2C (myocyte enhancer factor 2C)
- JAG1 (jagged canonical Notch ligand 1)
- STRA6 (signaling receptor and transporter of retinol STRA6)
- NOG (noggin)
- FOXF1 (forkhead box F1)
- EDNRA (endothelin receptor type A)
- ID2 (inhibitor of DNA binding 2)
- FKBP1A (FKBP prolyl isomerase 1A)
- PROX1 (prospero homeobox 1)
- TBX20 (T-box transcription factor 20)
- ROBO2 (roundabout guidance receptor 2)
- MYH7 (myosin heavy chain 7)
- HAND2 (heart and neural crest derivatives expressed 2)

GO term: cardiac ventricle development
The process whose specific outcome is the progression of a cardiac ventricle over time, from its formation to the mature structure. A cardiac ventricle receives blood from a cardiac atrium and pumps it out of the heart.
Identifier: GO:0003231
Parent terms: is a cardiac chamber development
Child terms with annotated genes: cardiac ventricle morphogenesis (30); ventricular septum development (19)
